# GO0021707 cerebellar granule cell differentiation

Organism: Homo sapiens
Source: miEAA, miRWalk GO mature

microRNAs (17):
hsa-let-7b-5p, hsa-miR-122-5p, hsa-miR-124-3p, hsa-miR-130b-5p, hsa-miR-148b-3p, hsa-miR-16-5p, hsa-miR-181a-5p, hsa-miR-186-5p, hsa-miR-20a-3p, hsa-miR-21-5p, hsa-miR-320a-3p, hsa-miR-331-3p, hsa-miR-335-5p, hsa-miR-375-3p, hsa-miR-423-5p, hsa-miR-503-5p, hsa-miR-877-5p
